# threonine aldolase activity

Organism: Sus scrofa
Source: Gene Ontology annotations
Aspect: molecular function
Evidence codes: IEA electronic annotation

Catalysis of the reaction: L-threonine = glycine + acetaldehyde.

Genes annotated directly (2):
- THA1 (threonine aldolase 1): enables, IEA
- SHMT1 (serine hydroxymethyltransferase 1): enables, IEA

Identifier: GO:0004793
Synonyms: L-threonine aldolase activity
Parent terms: is a aldehyde-lyase activity
Child terms with annotated genes: L-allo-threonine aldolase activity (2)
